Category: Stress response: heavy metal
Species: Caenorhabditis elegans
Database: WormCat

Genes (16):
cdr-1 pals-33 Y51B9A.8 pud-4 T12D8.5 mtl-1 cyp-33C7 cdr-4 cdr-2 sek-1 cdr-3 pck-3 msp-32 pud-3 droe-8 kreg-1
